response to fungus
Gallus gallus, Gene Ontology annotations

Any process that results in a change in state or activity of a cell or an organism (in terms of movement, secretion, enzyme production, gene expression, etc.) as a result of a stimulus from a fungus.

Identifier: GO:0009620
Synonyms: response to fungi
Parent terms: is a response to other organism
Child terms with annotated genes: response to molecule of fungal origin (1); defense response to fungus (9)
Aspect: biological process
Evidence codes: IEA electronic annotation

Genes annotated directly (1):
- MYO1F (myosin IF): involved in, IEA

Further genes annotated to more specific terms (9):
AvBD10, AvBD4, CARD9, GAPDH, IL17RA, IL17RC, JAGN1, SYK, TF
